# negative regulation of natural killer cell activation

Organism: Canis lupus familiaris
Source: Gene Ontology annotations
Aspect: biological process
Evidence codes: IEA electronic annotation

Any process that stops, prevents, or reduces the frequency, rate or extent of natural killer cell activation.

Genes annotated directly: involved in, IEA (4):
HAVCR2, PIBF1, CLEC12A, FGR

Identifier: GO:0032815
Synonyms: down regulation of natural killer cell activation; down-regulation of natural killer cell activation; downregulation of natural killer cell activation; negative regulation of NK cell activation
Parent terms: is a regulation of natural killer cell activation; is a negative regulation of lymphocyte activation
Regulates: negatively regulates natural killer cell activation
